Organism: Escherichia coli K-12
Source: Gene Ontology annotations
Aspect: biological process
Evidence codes: IBA biological aspect of ancestor; IMP mutant phenotype

Genes annotated directly (6):
- fis (DNA-binding transcriptional dual regulator Fis): involved in, IMP PMID:9362499
- intA (integrase IntA): acts upstream of or within, IMP PMID:7511583 | involved in, IBA
- intF (putative phage integrase): involved in, IBA
- intS (prophage CPS-53 integrase): acts upstream of or within, IMP PMID:17545146 | involved in, IBA
- intZ (putative phage integrase IntZ): involved in, IBA
- xisR (excisionase): acts upstream of or within, IMP PMID:26530864

GO term: provirus excision
The molecular events that lead to the excision of a viral genome from the host genome.
Identifier: GO:0032359
Synonyms: prophage excision
Parent terms: is a release from viral latency
